Organism: Homo sapiens
Source: Probes & Drugs

Targets (4):
- AURKB (aurora kinase B): biochemical pActivity 4.6
- HSP90B1 (heat shock protein 90 beta family member 1): inhibitor; biochemical pActivity 6.01
- PDPK1 (3-phosphoinositide dependent protein kinase 1): biochemical pActivity 6.9
- TGFBR1 (transforming growth factor beta receptor 1): biochemical pActivity 5.1

Compound: GSK2258759
